Organism: Gallus gallus
Source: Gene Ontology annotations
Aspect: biological process
Evidence codes: IEA electronic annotation; IMP mutant phenotype; ISS sequence or structural similarity

Genes annotated directly (2):
- FGF2 (fibroblast growth factor 2): involved in, IMP (occurs in neuroectoderm) PMID:16916506
- TRIM71 (tripartite motif containing 71): involved in, ISS

Genes annotated directly: involved in, IEA (5):
- RNF43 (ring finger protein 43)
- WNT7B (Wnt family member 7B)
- CD34 (CD34 molecule)
- DSG2 (desmoglein 2)
- ABCB1LA (ATP-binding cassette, sub-family B (MDR/TAP), member 1-like A)

Further genes annotated to more specific terms (4):
YTHDF2, SFRP2, SCRG1, RNASE6

GO term: stem cell proliferation
The multiplication or reproduction of stem cells, resulting in the expansion of a stem cell population. A stem cell is a cell that retains the ability to divide and proliferate throughout life to provide progenitor cells that can differentiate into specialized cells.
Identifier: GO:0072089
Parent terms: is a cell population proliferation
Child terms with annotated genes: hematopoietic stem cell proliferation (4); mesenchymal stem cell proliferation (1)
